Gene set: Tentacle
Species: Homo sapiens
Database: Enrichr library Jensen TISSUES
Set type: genes or proteins expressed in a tissue or cell type
Resource: http://tissues.jensenlab.org/

Genes (17):
- BTNL2 (butyrophilin like 2)
- TIMM10 (translocase of inner mitochondrial membrane 10)
- MT-CO1 (mitochondrially encoded cytochrome c oxidase I)
- PYURF (PIGY upstream open reading frame)
- NPS (neuropeptide S)
- TIMM9 (translocase of inner mitochondrial membrane 9)
- PIWIL4 (piwi like RNA-mediated gene silencing 4)
- TMOD4 (tropomodulin 4)
- TIMM8A (translocase of inner mitochondrial membrane 8A)
- TIMM13 (translocase of inner mitochondrial membrane 13)
- PIWIL1 (piwi like RNA-mediated gene silencing 1)
- PFDN1 (prefoldin subunit 1)
- SNAI2 (snail family transcriptional repressor 2)
- CARMIL1 (capping protein regulator and myosin 1 linker 1)
- HOXA7 (homeobox A7)
- MTPN (myotrophin)
- TIMM17A (translocase of inner mitochondrial membrane 17A)
